USP47 (Homo sapiens): relations recorded in curated interaction databases

USP47 interacts with ADAT3 (BioGRID) [PMID 33961781]; ADSL (IntAct/BioGRID) [PMID 28514442]; AGO2 (BioGRID) [PMID 31233752, 32379981]; ALDH1L1 (BioGRID) [PMID 29979702]; ALKBH5 (BioGRID) [PMID 36239338]; AP4M1 (IntAct/BioGRID) [PMID 25416956, 32296183]; ARIH1 (BioGRID) [PMID 35831314]; ASTE1 (IntAct/BioGRID) [PMID 28514442, 33961781]; ATOH1 (BioGRID) [PMID 27542412]; ATP6V1H (BioGRID) [PMID 22863883]; AURKA (IntAct/BioGRID) [PMID 26186194, 28514442, 33961781]; AVIL (IntAct/BioGRID) [PMID 28514442, 33961781]; BACH1 (BioGRID) [PMID 35141006]; BTRC (IntAct/BioGRID) [PMID 19615732, 19966869, 25332235, 25900982, 28514442, 33961781]; CBR1 (DIP) [PMID 21209336]; CCNF (BioGRID) [PMID 36114006]; CCNO (BioGRID) [PMID 33961781]; CDC14B (BioGRID) [PMID 33961781]; CFTR (IntAct) [PMID 36012204]; CHMP4C (BioGRID) [PMID 31586073]; CLPP (IntAct/BioGRID) [PMID 28514442]; CNOT7 (BioGRID) [PMID 29395067]; COL20A1 (BioGRID) [PMID 33961781]; CRYZ (BioGRID) [PMID 32877691]; CSE1L (DIP) [PMID 21209336].
USP47 interacts with CTNNBL1 (IntAct/BioGRID) [PMID 28514442, 33961781]; CTU1 (DIP) [PMID 21209336]; CUL1 (BioGRID) [PMID 35831314]; CYB5R3 (IntAct/BioGRID) [PMID 28514442]; DCTN5 (BioGRID) [PMID 35831314]; DDI1 (IntAct/BioGRID) [PMID 26186194, 28514442, 33961781]; DDI2 (BioGRID) [PMID 33961781]; DDX6 (DIP) [PMID 21209336]; DENR (IntAct/BioGRID) [PMID 28514442, 33961781]; DNAJC2 (IntAct/BioGRID) [PMID 28514442, 33961781]; DPYSL4 (BioGRID) [PMID 33961781]; DSCR9 (IntAct) [PMID 35914814]; DUSP13A (BioGRID) [PMID 28675297]; DUSP13B (BioGRID) [PMID 28675297]; DUSP15 (BioGRID) [PMID 28675297]; DUSP4 (BioGRID) [PMID 28675297]; DUSP5 (BioGRID) [PMID 28675297]; EEA1 (IntAct/BioGRID) [PMID 28514442]; EEF1A2 (IntAct/BioGRID) [PMID 28514442, 33961781]; EFHD2 (BioGRID) [PMID 33961781]; EGLN3 (BioGRID) [PMID 26972000]; ELAVL1 (DIP) [PMID 21209336]; ELP1 (DIP) [PMID 21209336]; EML4 (BioGRID) [PMID 35831314]; ETF1 (IntAct/BioGRID) [PMID 28514442, 33961781].
USP47 interacts with EZR (IntAct/BioGRID) [PMID 29568061]; FAM124B (BioGRID) [PMID 33961781]; FARSB (IntAct/BioGRID) [PMID 28514442]; FBXW11 (IntAct/BioGRID) [PMID 19615732, 19966869, 22017875, 25332235, 25515538, 25609649 and 4 more]; FEN1 (IntAct/BioGRID) [PMID 28514442, 33961781]; FGF12 (BioGRID) [PMID 33961781]; FLII (BioGRID) [PMID 35831314]; FNBP1 (BioGRID) [PMID 35831314]; FOXK1 (IntAct/BioGRID) [PMID 25609649]; FOXK2 (IntAct/BioGRID) [PMID 25609649]; GATAD2A (BioGRID) [PMID 35831314]; GMPPB (BioGRID) [PMID 22863883]; GRK5 (BioGRID) [PMID 22952844]; HDAC1 (BioGRID) [PMID 35831314]; HDAC6 (IntAct/BioGRID) [PMID 23752268]; HDLBP (IntAct/BioGRID) [PMID 28514442, 33961781]; HELLS (IntAct/BioGRID) [PMID 28514442]; HIBCH (BioGRID) [PMID 33961781]; HMGN5 (IntAct/BioGRID) [PMID 28514442, 33961781]; HNRNPC (BioGRID) [PMID 35831314]; HOGA1 (IntAct/BioGRID) [PMID 26186194, 28514442, 33961781]; HOOK1 (BioGRID) [PMID 28718761]; HPF1 (BioGRID) [PMID 33961781]; HPX (DIP) [PMID 21209336]; IK (BioGRID) [PMID 32377397].
USP47 interacts with INPP5K (IntAct/BioGRID) [PMID 28514442, 33961781]; IST1 (IntAct/BioGRID) [PMID 28514442, 33961781]; KATNA1 (BioGRID) [PMID 23904609]; KDM6B (BioGRID) [PMID 30224337]; KIF22 (IntAct/BioGRID) [PMID 28514442, 33961781]; KIFC3 (BioGRID) [PMID 25253721]; KNDC1 (BioGRID) [PMID 33961781]; LAMTOR5 (BioGRID) [PMID 33961781]; LCN2 (DIP) [PMID 21209336]; LETM1 (IntAct/BioGRID) [PMID 28514442, 33961781]; LRRC40 (IntAct/BioGRID) [PMID 28514442, 33961781]; LRRFIP1 (BioGRID) [PMID 35831314]; LYPLA1 (IntAct/BioGRID) [PMID 28514442]; MAPK14 (IntAct/BioGRID) [PMID 26186194, 28514442, 33961781]; MCTS1 (IntAct/BioGRID) [PMID 28514442, 33961781]; MDC1 (IntAct/BioGRID) [PMID 28514442, 33961781]; MED29 (HPRD) [PMID 14576168]; MED9 (HPRD) [PMID 14638676]; MOB3C (BioGRID) [PMID 37536630]; MOCS3 (DIP) [PMID 21209336]; MTA2 (BioGRID) [PMID 35831314]; MTMR14 (BioGRID) [PMID 28675297]; MYH10 (BioGRID) [PMID 35831314]; MYH9 (BioGRID) [PMID 35831314]; MYZAP (BioGRID) [PMID 26186194, 28514442, 33961781].
USP47 interacts with NAA15 (IntAct/BioGRID) [PMID 28514442]; NARS1 (IntAct/BioGRID) [PMID 28514442, 33961781]; NCAPD2 (BioGRID) [PMID 35831314]; NCAPH (BioGRID) [PMID 35831314]; NCF2 (IntAct/BioGRID) [PMID 28514442, 33961781]; NR3C1 (BioGRID) [PMID 31182584]; NSDHL (IntAct/BioGRID) [PMID 28514442, 33961781]; NSUN2 (DIP) [PMID 21209336]; NTRK1 (BioGRID) [PMID 25921289]; NUP160 (DIP) [PMID 21209336]; NUP35 (IntAct/BioGRID) [PMID 28514442]; NXF1 (DIP) [PMID 21209336]; OGT (DIP) [PMID 21209336]; OTUB1 (IntAct/BioGRID) [PMID 28514442, 33961781]; PAK2 (IntAct/BioGRID) [PMID 28514442]; PDIA6 (IntAct/BioGRID) [PMID 30021884]; PDXDC1 (BioGRID) [PMID 22863883]; PHF1 (BioGRID) [PMID 33961781]; PLA2G2A (BioGRID) [PMID 22118674]; PLS1 (IntAct/BioGRID) [PMID 28514442, 33961781]; POLB (BioGRID) [PMID 33397955]; POLR2M (IntAct/BioGRID) [PMID 26186194, 28514442, 33961781]; PPME1 (BioGRID) [PMID 33961781]; PPP1R12A (BioGRID) [PMID 35831314]; PPP1R12B (BioGRID) [PMID 33961781].
USP47 interacts with PPP1R8 (IntAct/BioGRID) [PMID 28514442, 33961781]; PPP2R5D (IntAct/BioGRID) [PMID 28514442]; PRKN (BioGRID) [PMID 35256949, 35509820]; PRPF8 (DIP) [PMID 21209336]; PRPSAP2 (BioGRID) [PMID 33961781]; PSMD5 (BioGRID) [PMID 26344197]; PTP4A2 (BioGRID) [PMID 28675297]; PTPDC1 (BioGRID) [PMID 28675297]; PTPN11 (BioGRID) [PMID 28675297]; PTPN14 (BioGRID) [PMID 28675297]; PTPN2 (BioGRID) [PMID 28675297]; PUS1 (IntAct/BioGRID) [PMID 28514442]; QRSL1 (IntAct/BioGRID) [PMID 28514442, 33961781]; RABL6 (BioGRID) [PMID 35831314]; RAD21 (IntAct/BioGRID) [PMID 28514442, 33961781]; RANGAP1 (DIP) [PMID 21209336]; RBM12 (IntAct/BioGRID) [PMID 28514442, 33961781]; RBPJ (IntAct/BioGRID) [PMID 25609649, 36129980]; RBX1 (BioGRID) [PMID 35831314]; RCN1 (BioGRID) [PMID 35831314]; RECQL (IntAct/BioGRID) [PMID 28514442, 33961781]; RHPN1 (IntAct/BioGRID) [PMID 28514442, 33961781]; RND2 (IntAct/BioGRID) [PMID 28514442, 33961781]; RNF20 (DIP) [PMID 21209336]; RPL11 (BioGRID) [PMID 35205710].
USP47 interacts with RPRD1A (IntAct/BioGRID) [PMID 28514442]; RPRD1B (IntAct/BioGRID) [PMID 28514442, 33961781]; RPS2 (BioGRID) [PMID 32370049]; RUVBL1 (BioGRID) [PMID 35831314]; SAR1B (BioGRID) [PMID 33961781]; SATB1 (BioGRID) [PMID 30742943]; SERBP1 (DIP) [PMID 21209336]; SF3A3 (IntAct/BioGRID) [PMID 28514442]; SIRT7 (BioGRID) [PMID 22586326]; SKP1 (BioGRID) [PMID 35831314]; SMARCC1 (BioGRID) [PMID 35831314]; SMC2 (BioGRID) [PMID 35831314]; SMC4 (BioGRID) [PMID 35831314]; SNCA (BioGRID) [PMID 17893145]; SNX3 (IntAct/BioGRID) [PMID 28514442]; SNX6 (IntAct/BioGRID) [PMID 28514442, 33961781]; SPAG9 (BioGRID) [PMID 35831314]; SPATA20 (IntAct/BioGRID) [PMID 28514442, 33961781]; STN1 (IntAct/BioGRID) [PMID 26186194, 28514442, 33961781]; STRN3 (BioGRID) [PMID 35831314]; SYAP1 (IntAct/BioGRID) [PMID 28514442, 33961781]; TBCCD1 (IntAct/BioGRID) [PMID 28514442, 33961781]; TCEA1 (IntAct/BioGRID) [PMID 28514442]; TCEA3 (BioGRID) [PMID 34630087]; TF (DIP) [PMID 21209336].
USP47 interacts with TOMM34 (IntAct/BioGRID) [PMID 28514442, 33961781]; TRAF6 (BioGRID) [PMID 35235149]; TRIM31 (BioGRID) [PMID 34650049]; TRIM67 (BioGRID) [PMID 36215168]; TRMT2A (IntAct/BioGRID) [PMID 28514442, 33961781]; TSC22D1 (IntAct) [PMID 34681573]; TUBA1B (BioGRID) [PMID 35831314]; TULP3 (BioGRID) [PMID 33187986]; UBC (BioGRID) [PMID 29576527, 33141564]; UBE2T (BioGRID) [PMID 33961781]; UBXN1 (IntAct/BioGRID) [PMID 26186194, 28514442, 33961781]; UPF1 (DIP) [PMID 21209336]; URM1 (IntAct/DIP) [PMID 21209336]; USP15 (DIP/BioGRID) [PMID 21209336, 35831314]; VAMP3 (IntAct/BioGRID) [PMID 28514442, 33961781]; VIRMA (BioGRID) [PMID 29507755]; VPS33B (BioGRID) [PMID 29778605]; VRK1 (IntAct/BioGRID) [PMID 28514442, 33961781]; WDR44 (BioGRID) [PMID 22863883]; WRAP73 (BioGRID) [PMID 26186194]; XPO1 (BioGRID) [PMID 26673895]; YAP1 (BioGRID) [PMID 29891922]; YBX1 (BioGRID) [PMID 33397955]; ZRANB1 (BioGRID) [PMID 33853758, 35944360].